Organism: Drosophila melanogaster
Source: FlyEnrichr library GO Biological Process 2018
Set type: genes annotated to a Gene Ontology biological process

Genes (28):
scny, SP2353, pirk, puf, PGRP-SC2, Prx5, Prosalpha6T, Nxt1, upd1, senju, PGRP-SC1a, E(bx), unc-45, Tim10, krz, Usp2, slif, MED6, Rala, Glyp, LysE, GstO2, faf, Atg6, Ulp1,
tefu, sax, wun

Set: negative regulation of defense response (GO:0031348)
